Gene set: Thrombasthenia
Species: Homo sapiens
Database: Enrichr library DisGeNET
Set type: genes associated with a disease
Resource: https://www.disgenet.org

Genes (45):
- IL1A (interleukin 1 alpha)
- NR1D1 (nuclear receptor subfamily 1 group D member 1)
- ORAI1 (ORAI calcium release-activated calcium modulator 1)
- PLA2G2A (phospholipase A2 group IIA)
- NLRP3 (NLR family pyrin domain containing 3)
- SDS (serine dehydratase)
- ITGA2B (integrin subunit alpha 2b)
- LGALS8 (galectin 8)
- BHLHE22 (basic helix-loop-helix family member e22)
- KCNMB2 (potassium calcium-activated channel subfamily M regulatory beta subunit 2)
- ITGAV (integrin subunit alpha V)
- MTHFR (methylenetetrahydrofolate reductase)
- PLA2G1B (phospholipase A2 group IB)
- PECAM1 (platelet and endothelial cell adhesion molecule 1)
- PLA2G6 (phospholipase A2 group VI)
- STIM1 (stromal interaction molecule 1)
- VWF (von Willebrand factor)
- WAS (WASP actin nucleation promoting factor)
- F7 (coagulation factor VII)
- GOLPH3 (golgi phosphoprotein 3)
- FERMT3 (FERM domain containing kindlin 3)
- EEF1B2P2 (eukaryotic translation elongation factor 1 beta 2 pseudogene 2)
- DLD (dihydrolipoamide dehydrogenase)
- BRCA1 (BRCA1 DNA repair associated)
- ITGB3 (integrin subunit beta 3)
- TLN1 (talin 1)
- NAAA (N-acylethanolamine acid amidase)
- THRA (thyroid hormone receptor alpha)
- NLRC4 (NLR family CARD domain containing 4)
- FN1 (fibronectin 1)
- HLA-A (major histocompatibility complex, class I, A)
- LAD1 (ladinin 1)
- IL6 (interleukin 6)
- VTN (vitronectin)
- ITGB2 (integrin subunit beta 2)
- KCNMB3 (potassium calcium-activated channel subfamily M regulatory beta subunit 3)
- GFI1B (growth factor independent 1B transcriptional repressor)
- NAGLU (N-acetyl-alpha-glucosaminidase)
- VEGFA (vascular endothelial growth factor A)
- F10 (coagulation factor X)
- HPSE (heparanase)
- HPSE2 (heparanase 2 (inactive))
- POU2F3 (POU class 2 homeobox 3)
- CD34 (CD34 molecule)
- EFCAB13-DT (EFCAB13 divergent transcript)
